Organism: Caenorhabditis elegans
Source: Alliance of Genome Resources disease annotations
Evidence codes: IEA electronic annotation

Associated genes (11):
- C27A7.3 (Ectonucleotide pyrophosphatase/phosphodiesterase C27A7.1;Ectonucleotide pyrophosphatase/phosphodiesterase C27A7.3): implicated via orthology, IEA based on enpp1 (Dre)
- ctl-1 (Catalase-2): implicated via orthology, IEA based on CAT (Hsa)
- ctl-2 (Peroxisomal catalase 1): implicated via orthology, IEA based on CAT (Hsa)
- ctl-3 (Catalase): implicated via orthology, IEA based on CAT (Hsa)
- enpp-1 (Ectonucleotide pyrophosphatase/phosphodiesterase C27A7.1;NUC domain-containing protein): implicated via orthology, IEA based on enpp1 (Dre)
- gpx-3 (Glutathione peroxidase 3): implicated via orthology, IEA based on GPX1 (Hsa)
- mrp-1 (ABC-type glutathione-S-conjugate transporter): implicated via orthology, IEA based on ABCC6 (Hsa); IEA based on ABCC6 (Hsa), Abcc6 (Mmu), Abcc6 (Rno)
- sod-2 (Superoxide dismutase): implicated via orthology, IEA based on SOD2 (Hsa)
- sod-3 (Superoxide dismutase): implicated via orthology, IEA based on SOD2 (Hsa)
- sqv-6 (Xylosyltransferase sqv-6;protein xylosyltransferase): implicated via orthology, IEA based on XYLT1 (Hsa), XYLT2 (Hsa)
- zmp-5 (Peptidase metallopeptidase domain-containing protein): implicated via orthology, IEA based on MMP2 (Hsa)

Disease: pseudoxanthoma elasticum
A connective tissue disease that is characterized by the accumulation of deposits of calcium and other minerals in elastic fibers, which are a component of connective tissue, this can result in changes in the skin, eyes, cardiovascular system and gastrointestinal system.
Identifier: DOID:2738
Synonyms: Groenblad-Strandberg syndrome; Gronblad Strandberg Syndrome; Incomplete Pseudoxanthoma Elasticum; PXE
Parent terms: is a autosomal recessive disease; is a vascular hemostatic disease; is a connective tissue disease; is a Skin Abnormalities; is a Genetic Skin Diseases
